Set: dehydrogenase
Species: Homo sapiens
Database: Harmonizome dataset Phosphosite Textmining Biological Term Annotations
Set type: biological term
Association: protein-biological term associations by occurrence of biological term in abstracts of publications describing phosphosite on protein
Measurement: association by text-mining

Genes (48):
PDHA1, RYR2, PTK2, MAPT, PDK1, G6PD, FXYD1, PPARGC1A, SRC, VIM, ACACA, MAPK14, STAT5A, LDHA, CTBP1, POLR2A, ACO2, SLC12A3, RPS6, IRS1, GJA1, ACACB, PRL, KAT7, SDHA,
SCN5A, BCKDK, ALDH1L1, BCKDHB, MAPK8, NDUFV2, DPYSL2, PXN, PRKAA1, RPL13A, EPRS1, PLN, HSPB1, PGAM1, GAPDH, BCKDHA, JUN, PDHA2, NPM1, AKT1, ACADVL, GSK3B, HSPB6
